# split hand-foot malformation 1

Organism: Mus musculus
Source: Alliance of Genome Resources disease annotations
Evidence codes: IEA electronic annotation; TAS traceable author statement

A split-hand/foot malformation that has material basis in contiguous gene mutations caused by deletion, duplication, or rearrangement of chromosome 7q21.3 involving the DSS1, DLX5, and DLX6 genes and possible regulatory elements in the region.

Associated genes (2):
- Dlx5 (distal-less homeobox 5): implicated, TAS (Dlx5/Dlx6<tm1Levi>) PMID:12112878 | implicated via orthology, IEA based on DLX5 (Hsa)
- Dlx6 (distal-less homeobox 6): implicated, TAS (Dlx5/Dlx6<tm1Levi>) PMID:12112878

Identifier: DOID:0090021
Synonyms: DLX6-RELATED CONDITION; SHFD1; SHFM1; SHSF1; split-hand/foot malformation 1 with or without deafness; split hand foot deformity 1
Parent terms: is a autosomal dominant disease; is a split hand-foot malformation
